microRNA set: mesenchymal cell apoptotic process (GO:0097152)
Species: Mus musculus
Database: miEAA, GO Annotations indirect mature

microRNAs (47):
mmu-miR-669a-3-3p mmu-miR-181a-5p mmu-miR-1933-3p mmu-miR-615-5p mmu-miR-339-5p mmu-miR-410-3p mmu-miR-362-3p mmu-miR-199a-5p mmu-miR-126a-5p mmu-miR-17-5p mmu-miR-145a-5p mmu-miR-3074-2-3p mmu-miR-129-5p mmu-miR-425-5p mmu-miR-202-5p mmu-miR-182-5p mmu-miR-290a-5p mmu-miR-344d-3p mmu-miR-20b-5p mmu-miR-202-3p mmu-miR-324-3p mmu-miR-706 mmu-miR-144-3p mmu-miR-124-5p mmu-miR-124-3p
mmu-miR-669o-3p mmu-miR-107-3p mmu-miR-101b-3p mmu-miR-669e-5p mmu-miR-343 mmu-miR-292a-5p mmu-miR-101a-3p mmu-miR-17-3p mmu-miR-106a-5p mmu-miR-3473c mmu-miR-1912-3p mmu-miR-677-5p mmu-miR-5101 mmu-miR-31-5p mmu-miR-712-5p mmu-miR-669a-3p mmu-miR-210-3p mmu-miR-344e-3p mmu-miR-684 mmu-miR-329-3p mmu-miR-466i-3p mmu-miR-431-5p
